ARID1A (AT-rich interaction domain 1A) (part 1 of 3)
Homo sapiens, TFLink, small- and large-scale evidence

Targets (8575):
A1CF, AAAS, AACS, AAK1, AAMDC, AAMP, AANAT, AAR2, AARS1, AARS2, AARSD1, AASDH, AATF, ABAT, ABCA12, ABCA2, ABCA3, ABCA5, ABCA7, ABCB10, ABCB4, ABCB6, ABCB9, ABCC1, ABCC10,
ABCC2, ABCD1, ABCD3, ABCF1, ABCF2, ABCF3, ABCG5, ABHD1, ABHD10, ABHD11, ABHD12, ABHD13, ABHD14A-ACY1, ABHD14B, ABHD15, ABHD17B, ABHD18, ABHD3, ABHD5, ABHD6, ABI2, ABITRAM, ABL1, ABLIM2, ABRAXAS1,
ABRAXAS2, ABT1, ABTB2, ACAA1, ACAA2, ACAD10, ACAD11, ACAD9, ACADM, ACADS, ACADSB, ACADVL, ACAP2, ACAP3, ACAT1, ACAT2, ACBD3, ACBD4, ACBD5, ACBD6, ACD, ACER3, ACIN1, ACKR2, ACLY,
ACO1, ACO2, ACOT11, ACOT13, ACOT7, ACOT8, ACOT9, ACOX1, ACOX3, ACP1, ACP2, ACSF2, ACSF3, ACSL3, ACSL5, ACSS2, ACTB, ACTG1, ACTL6A, ACTMAP, ACTN1, ACTN3, ACTN4, ACTR1A, ACTR1B,
ACTR2, ACTR3, ACTR3B, ACTR5, ACTR6, ACTR8, ACVR1, ACVR1C, ACVR2A, ACVR2B, ACY1, ACYP1, ACYP2, ADAM10, ADAM15, ADAM17, ADAM9, ADAMTS4, ADAMTS7, ADAMTS9, ADAMTSL1, ADAMTSL4, ADAMTSL5, ADAP1, ADAP2,
ADAT1, ADAT2, ADAT3, ADCK1, ADCK2, ADCK5, ADCY7, ADCY9, ADD1, ADD3, ADGRA2, ADGRE3, ADGRF3, ADGRG3, ADGRG6, ADGRL1, ADH1C, ADH4, ADH5, ADHFE1, ADI1, ADIPOR2, ADISSP, ADK, ADM,
ADM2, ADNP, ADNP2, ADO, ADORA2A, ADORA2B, ADPRM, ADPRS, ADRB2, ADRM1, ADSL, ADSS1, ADSS2, AEN, AFDN, AFF1, AFF4, AFG1L, AFG2A, AFG2B, AFG3L2, AFMID, AFP, AFTPH, AGA,
AGAP1, AGAP3, AGBL4, AGBL5, AGFG1, AGFG2, AGK, AGL, AGMAT, AGO1, AGO2, AGO3, AGPAT1, AGPAT2, AGPAT3, AGPAT5, AGPS, AGR2, AGRN, AGTPBP1, AHCTF1, AHCY, AHCYL1, AHCYL2, AHDC1,
AHI1, AHSA1, AHSA2P, AHSG, AIDA, AIFM2, AIG1, AIMP2, AIP, AJUBA, AK1, AK2, AK4, AK6, AK7, AKAP1, AKAP11, AKAP13, AKAP17A, AKAP7, AKAP8, AKAP9, AKIP1, AKIRIN1, AKIRIN2,
AKR1D1, AKR7A2, AKT1, AKT1S1, AKT2, AKTIP, ALAD, ALAS1, ALB, ALCAM, ALDH16A1, ALDH18A1, ALDH1A2, ALDH1A3, ALDH1L2, ALDH2, ALDH3A2, ALDH3B2, ALDH4A1, ALDH5A1, ALDH6A1, ALDH7A1, ALDOA, ALG1, ALG10,
ALG10B, ALG11, ALG12, ALG14, ALG2, ALG3, ALG5, ALG6, ALG8, ALG9, ALKBH1, ALKBH2, ALKBH3, ALKBH4, ALKBH5, ALKBH7, ALMS1, ALOXE3, ALS2, ALYREF, AMACR, AMBP, AMBRA1, AMD1, AMDHD1,
AMDHD2, AMFR, AMMECR1L, AMN, AMN1, AMPD3, AMT, AMTN, AMZ2, ANAPC1, ANAPC10, ANAPC11, ANAPC13, ANAPC15, ANAPC16, ANAPC2, ANAPC4, ANAPC5, ANAPC7, ANG, ANGEL1, ANGPTL3, ANGPTL8, ANK2, ANK3,
ANKAR, ANKDD1B, ANKFY1, ANKH, ANKHD1, ANKHD1-EIF4EBP3, ANKIB1, ANKLE2, ANKMY1, ANKMY2, ANKRA2, ANKRD10, ANKRD11, ANKRD12, ANKRD13A, ANKRD13B, ANKRD13C, ANKRD13C-DT, ANKRD13D, ANKRD16, ANKRD17, ANKRD18A, ANKRD18B, ANKRD23, ANKRD24,
ANKRD26, ANKRD28, ANKRD34A, ANKRD36, ANKRD36B, ANKRD36C, ANKRD37, ANKRD39, ANKRD40, ANKRD49, ANKRD50, ANKRD54, ANKRD6, ANKRD9, ANKS1A, ANKS3, ANKUB1, ANKZF1, ANLN, ANO1, ANO10, ANO4, ANO6, ANO8, ANP32A,
ANP32B, ANXA11, ANXA4, ANXA5, ANXA7, ANXA8L1, ANXA9, AOPEP, AOX1, AP1AR, AP1G1, AP1G2, AP1M1, AP1S1, AP1S3, AP2A1, AP2A2, AP2B1, AP2M1, AP3B1, AP3D1, AP3M1, AP3M2, AP3S1, AP3S2,
AP4B1, AP4E1, AP4M1, AP4S1, AP5B1, AP5M1, AP5S1, AP5Z1, APAF1, APBA2, APBA3, APBB2, APC, APC2, APCDD1, APEH, APEX1, API5, APIP, APLF, APLP2, APMAP, APOA1, APOA2, APOB,
APOC3, APOC4, APOD, APOE, APOL6, APOLD1, APOM, APOO, APPBP2, APPL1, APPL2, APRT, APTX, AQP11, ARAF, ARAP1, ARCN1, ARF1, ARF3, ARF5, ARF6, ARFGAP2, ARFGEF2, ARFIP1, ARFIP2,
ARFRP1, ARGLU1, ARHGAP1, ARHGAP12, ARHGAP19, ARHGAP21, ARHGAP25, ARHGAP26, ARHGAP27, ARHGAP32, ARHGAP33, ARHGAP44, ARHGAP5, ARHGDIA, ARHGEF11, ARHGEF12, ARHGEF16, ARHGEF17, ARHGEF18, ARHGEF19, ARHGEF26, ARHGEF28, ARHGEF37, ARHGEF38, ARHGEF40,
ARHGEF7, ARID1A, ARID1B, ARID2, ARID3A, ARID3B, ARID4A, ARID4B, ARID5A, ARID5B, ARIH1, ARIH2, ARIH2OS, ARL1, ARL13B, ARL15, ARL16, ARL2, ARL2-SNX15, ARL2BP, ARL3, ARL4A, ARL4D, ARL5A, ARL5B,
ARL6IP1, ARL6IP6, ARL8B, ARMC1, ARMC10, ARMC2, ARMC5, ARMC6, ARMC7, ARMC9, ARMCX4, ARMH1, ARMH3, ARMH4, ARNT, ARPC1A, ARPC1B, ARPC2, ARPC3, ARPC4, ARPC4-TTLL3, ARPC5, ARPC5L, ARPIN, ARPIN-AP3S2,
ARPP19, ARRB1, ARRB2, ARRDC1, ARRDC2, ARRDC3, ARRDC4, ARSA, ARSG, ARSK, ART5, ARVCF, AS3MT, ASAH1, ASAP1, ASAP2, ASAP3, ASB1, ASB13, ASB3, ASB5, ASB6, ASB7, ASCC1, ASCC2,
ASCL4, ASDURF, ASF1A, ASF1B, ASGR1, ASH1L, ASH2L, ASMTL, ASNS, ASNSD1, ASPH, ASPHD1, ASPSCR1, ASRGL1, ASXL1, ASXL2, ATAD2, ATAD2B, ATAD3A, ATAD3B, ATAD5, ATF1, ATF2, ATF4, ATF6,
ATF7, ATF7-NPFF, ATF7IP2, ATG10, ATG101, ATG12, ATG13, ATG16L2, ATG2A, ATG2B, ATG3, ATG4A, ATG4B, ATG4C, ATG4D, ATG5, ATG7, ATG9A, ATIC, ATL1, ATL2, ATM, ATN1, ATOSB, ATOX1,
ATP10D, ATP11A, ATP11B, ATP11C, ATP13A1, ATP13A4, ATP1B1, ATP1B3, ATP2A2, ATP2A3, ATP2B1, ATP2C1, ATP5F1A, ATP5F1C, ATP5F1D, ATP5F1E, ATP5IF1, ATP5MC1, ATP5MC3, ATP5ME, ATP5MG, ATP5MK, ATP5PD, ATP5PF, ATP6AP1,
ATP6V0A1, ATP6V0C, ATP6V0D1, ATP6V0E1, ATP6V0E2, ATP6V1A, ATP6V1B2, ATP6V1C1, ATP6V1D, ATP6V1E2, ATP6V1G1, ATP7B, ATP8B1, ATP8B2, ATP8B3, ATP8B4, ATPAF2, ATPSCKMT, ATR, ATRAID, ATRIP, ATRN, ATXN1, ATXN10, ATXN1L,
ATXN2, ATXN2L, ATXN3, ATXN7, ATXN7L1, ATXN7L3, ATXN7L3B, AUH, AUNIP, AUP1, AURKA, AURKAIP1, AURKB, AUTS2, AVL9, AVPI1, AXDND1, AXIN1, AXIN2, AXL, AZI2, AZIN2, B2M, B3GALNT2, B3GALT6,
B3GAT3, B3GLCT, B3GNT2, B3GNT9, B4GALT1, B4GALT4, B4GALT5, B4GALT6, B4GALT7, B4GAT1, B9D1, B9D2, BABAM1, BABAM2, BACE1, BAD, BAG1, BAG2, BAG3, BAG4, BAG5, BAHCC1, BAIAP2, BAIAP2L1, BAIAP2L2,
BANF1, BANP, BAP1, BAP18, BARD1, BARHL1, BAX, BAZ1B, BAZ2A, BAZ2B, BBC3, BBIP1, BBOF1, BBS1, BBS12, BBS2, BBS9, BBX, BCAM, BCAP29, BCAP31, BCAR1, BCAR3, BCAS1, BCAS3,
BCAS4, BCAT2, BCCIP, BCDIN3D, BCKDHA, BCKDHB, BCKDK, BCL10, BCL2L1, BCL2L11, BCL2L12, BCL2L13, BCL2L2, BCL3, BCL6, BCL6B, BCL7B, BCL7C, BCL9, BCL9L, BCLAF1, BCOR, BDH1, BECN1, BEND3,
BEND7, BET1, BET1L, BFAR, BFSP1, BHLHE23, BHLHE40, BHLHE41, BHMT2, BICC1, BICD1, BICD2, BICDL1, BICDL2, BICRA, BICRAL, BIRC2, BIRC6, BIVM, BIVM-ERCC5, BKGD, BLCAP, BLMH, BLOC1S1, BLOC1S2,
BLOC1S3, BLOC1S4, BLOC1S5, BLOC1S5-TXNDC5, BLOC1S6, BLTP1, BLTP2, BLTP3A, BLTP3B, BLVRA, BMAL2, BMF, BMI1, BMP2K, BMP4, BMPR1A, BMPR2, BMX, BNIP1, BNIP2, BNIP3, BOD1, BOD1L1, BOK, BOLA1,
BOLA3, BOP1, BORA, BORCS5, BORCS7, BORCS7-ASMT, BORCS8, BPGM, BPHL, BPIFB4, BPTF, BRAF, BRAP, BRAT1, BRCA1, BRD10, BRD3, BRD3OS, BRD4, BRF2, BRI3, BRIP1, BRIX1, BRME1, BRMS1,
BRMS1L, BROX, BRPF1, BRPF3, BRSK1, BRWD3, BSDC1, BSN, BST1, BTBD1, BTBD10, BTBD19, BTBD3, BTBD8, BTD, BTF3, BTF3L4, BTG1, BTG2, BTNL9, BTRC, BUB1, BUB1B, BUB3, BUD13,
BUD23, BUD31, BYSL, BZW1, BZW2, C10orf143, C11orf24, C11orf68, C11orf71, C11orf91, C11orf98, C12orf60, C12orf76, C14orf119, C14orf93, C15orf40, C15orf61, C16orf46, C16orf86, C16orf95, C17orf100, C17orf58, C17orf67, C17orf75, C18orf21,
C18orf32, C18orf54, C19orf12, C19orf25, C19orf38, C19orf44, C19orf47, C19orf48P, C19orf73, C19orf81, C1GALT1, C1orf159, C1orf174, C1orf50, C1orf56, C1QL1, C1QL4, C1QTNF6, C20orf203, C20orf204, C20orf96, C21orf58, C21orf91, C22orf23, C22orf46P,
C2CD2L, C2CD3, C2CD5, C2orf15, C2orf42, C2orf68, C2orf69, C2orf76, C2orf78, C2orf92, C3orf38, C3orf86P, C4BPB, C4orf36, C4orf46, C4orf51, C5, C5AR1, C5orf15, C5orf24, C6orf120, C6orf132, C6orf136, C6orf52, C6orf62,
C8A, C8B, C8G, C8orf44, C8orf58, C8orf82, C9orf40, C9orf43, C9orf85, CA11, CA13, CA2, CA5A, CAAP1, CAB39, CAB39L, CABLES1, CABLES2, CACFD1, CACNA1D, CACNB1, CACTIN, CACUL1, CACYBP, CADM1,
CADPS2, CAGE1, CALCOCO2, CALD1, CALM1, CALM2, CALM3, CALML6, CALR, CALR3, CALU, CAMK1, CAMK2D, CAMK2G, CAMK2N1, CAMK2N2, CAMKMT, CAMLG, CAMSAP1, CAMSAP2, CAMTA1, CAMTA2, CAND1, CANT1, CANX,
CAP1, CAPG, CAPN10, CAPN11, CAPN12, CAPN13, CAPN15, CAPN5, CAPN7, CAPRIN1, CAPRIN2, CAPS2, CAPZA1, CAPZA2, CAPZB, CARD10, CARD19, CARD8, CARF, CARHSP1, CARM1, CARMIL2, CARMIL3, CARNMT1, CARS2,
CASC3, CASD1, CASK, CASKIN2, CASP2, CASP3, CASP7, CASP9, CASTOR1, CASTOR3P, CAT, CATSPERD, CATSPERZ, CBARP, CBFA2T2, CBFB, CBL, CBLL1, CBR4, CBX1, CBX2, CBX3, CBX4, CBX5, CBX6,
CBX8, CBY1, CC2D1B, CC2D2B, CCAR1, CCAR2, CCDC102B, CCDC106, CCDC107, CCDC112, CCDC121, CCDC124, CCDC126, CCDC134, CCDC137, CCDC138, CCDC148, CCDC150, CCDC157, CCDC159, CCDC163, CCDC167, CCDC170, CCDC171, CCDC174,
CCDC18, CCDC183, CCDC186, CCDC192, CCDC198, CCDC25, CCDC28A, CCDC28A-AS1, CCDC3, CCDC30, CCDC32, CCDC38, CCDC39, CCDC40, CCDC42, CCDC43, CCDC47, CCDC51, CCDC57, CCDC6, CCDC61, CCDC7, CCDC71, CCDC74B, CCDC77,
CCDC78, CCDC82, CCDC85B, CCDC85C, CCDC86, CCDC87, CCDC88A, CCDC88B, CCDC88C, CCDC9, CCDC90B, CCDC91, CCDC92, CCDC93, CCDC97, CCL2, CCN1, CCN2, CCNB1, CCNB1IP1, CCNB2, CCNC, CCND1, CCND3, CCNF,
CCNG1, CCNG2, CCNH, CCNI, CCNJ, CCNK, CCNL1, CCNL2, CCNP, CCNT1, CCNT2, CCNYL1, CCP110, CCPG1, CCS, CCSER2, CCT2, CCT4, CCT5, CCT6A, CCT6B, CCT7, CCT8, CCZ1B, CD151,
CD164, CD276, CD2AP, CD2BP2, CD302, CD320, CD34, CD46, CD59, CD63, CD68, CD72, CDAN1, CDC123, CDC14B, CDC16, CDC20B, CDC23, CDC25A, CDC25B, CDC25C, CDC26, CDC27, CDC34, CDC37,
CDC37L1, CDC40, CDC42, CDC42BPA, CDC42BPB, CDC42BPG, CDC42EP1, CDC42EP2, CDC42EP4, CDC45, CDC50A, CDC5L, CDC6, CDC7, CDC73, CDCA2, CDCA3, CDCA4, CDCA5, CDCA7, CDCA8, CDH10, CDH13, CDH24, CDH26,
CDH6, CDHR3, CDIP1, CDIPT, CDK1, CDK11A, CDK11B, CDK12, CDK13, CDK14, CDK17, CDK19, CDK2, CDK2AP1, CDK2AP2, CDK3, CDK5, CDK5R1, CDK5RAP1, CDK6, CDK7, CDK8, CDK9, CDKAL1, CDKL1,
CDKL3, CDKN1A, CDKN1B, CDKN1C, CDKN2AIP, CDKN2B, CDKN2C, CDKN2D, CDKN3, CDNF, CDON, CDPF1, CDR2, CDS1, CDS2, CDV3, CDYL, CEBPA, CEBPB, CEBPG, CEBPZ, CEBPZOS, CELSR1, CELSR3, CEMIP2,
CEMP1, CENATAC, CENPA, CENPB, CENPBD1P, CENPF, CENPH, CENPI, CENPM, CENPN, CENPO, CENPP, CENPS, CENPT, CENPU, CENPV, CENPW, CENPX, CEP104, CEP112, CEP126, CEP131, CEP152, CEP170B, CEP19,
CEP192, CEP20, CEP250, CEP290, CEP350, CEP43, CEP57, CEP57L1, CEP63, CEP68, CEP70, CEP76, CEP78, CEP83, CEP85, CEP85L, CEP89, CEP95, CEPT1, CERK, CERS2, CERS5, CERS6, CERT1, CES2,
CETN3, CFAP119, CFAP184, CFAP20, CFAP206, CFAP20DC, CFAP210, CFAP221, CFAP251, CFAP263, CFAP298, CFAP298-TCP10L, CFAP410, CFAP418, CFAP43, CFAP45, CFAP52, CFAP61, CFAP68, CFAP69, CFAP70, CFAP96, CFAP97, CFAP97D1, CFB,
CFDP1, CFL2, CFLAR, CGB7, CGGBP1, CHAC2, CHAF1A, CHAF1B, CHAMP1, CHCHD1, CHCHD2, CHCHD3, CHCHD4, CHCHD5, CHCHD7, CHCT1, CHD1, CHD1L, CHD2, CHD3, CHD4, CHD6, CHD7, CHD8, CHD9,
CHDH, CHEK1, CHEK2, CHERP, CHGB, CHIC2, CHKA, CHKB, CHKB-CPT1B, CHLSN, CHML, CHMP1A, CHMP1B, CHMP2A, CHMP2B, CHMP3, CHMP4A, CHMP4B, CHMP5, CHMP6, CHMP7, CHN1, CHN2, CHORDC1, CHP1,
CHPF, CHPF2, CHPT1, CHRAC1, CHRD, CHRM3, CHRNA1, CHRNA2, CHRNB1, CHST11, CHST12, CHST13, CHST3, CHSY1, CHTF8, CHUK, CHURC1-FNTB, CIAO1, CIAO2A, CIAO2B, CIAO3, CIAPIN1, CIB1, CIB2, CIBAR1,
CIC, CIDEB, CILK1, CIMIP6, CINP, CIP2A, CIPC, CIRBP, CIRSR, CISD1, CISD2, CISH, CIT, CITED2, CITED4, CKAP5, CKLF, CKLF-CMTM1, CKS1B, CKS2, CLASP1, CLASP2, CLASRP, CLCA4, CLCC1,
CLCF1, CLCN2, CLCN3, CLCN6, CLDN1, CLDN10, CLDN15, CLDN16, CLDN23, CLDN4, CLDN6, CLEC16A, CLHC1, CLIC1, CLIC3, CLIC4, CLIP1, CLIP4, CLK1, CLK3, CLN3, CLN5, CLN8, CLNK, CLNS1A,
CLOCK, CLPP, CLPSL2, CLPTM1, CLPX, CLSPN, CLSTN1, CLSTN3, CLTA, CLTB, CLTC, CLTCL1, CLU, CLYBL, CMC1, CMC2, CMIP, CMKLR2, CMPK1, CMSS1, CMTM3, CMTM4, CMTM8, CMTR1, CMTR2,
CNBD2, CNBP, CNDP2, CNEP1R1, CNGA4, CNIH1, CNKSR3, CNN2, CNN3, CNNM2, CNNM3, CNNM4, CNOT1, CNOT10, CNOT11, CNOT12, CNOT2, CNOT4, CNOT6, CNOT6L, CNOT7, CNOT8, CNOT9, CNP, CNPPD1,
CNPY2, CNPY3, CNPY4, CNST, CNTD1, CNTN4, CNTRL, CNTROB, COA1, COA3, COA4, COA5, COA6, COA7, COA8, COASY, COBL, COBLL1, COCH, COG1, COG2, COG3, COG4, COG5, COG6,
COG7, COG8, COIL, COL11A1, COL16A1, COL18A1, COL20A1, COL25A1, COL27A1, COL6A1, COL7A1, COL9A3, COMMD1, COMMD2, COMMD3, COMMD3-BMI1, COMMD6, COMMD7, COMMD8, COMT, COMTD1, COP1, COPA, COPB1, COPB2,
COPE, COPG1, COPG2, COPS2, COPS3, COPS4, COPS6, COPS7B, COPZ1, COQ10A, COQ10B, COQ2, COQ3, COQ4, COQ5, COQ6, COQ7, COQ8B, COQ9, CORO1B, CORO1C, CORO2A, COTL1, COX10, COX11,
COX14, COX15, COX17, COX18, COX19, COX20, COX5A, COX5B, COX6A1, COX7A2L, COX7C, COXFA4, COXFA4L2, CP, CPAMD8, CPAP, CPD, CPEB2, CPEB3, CPEB4, CPLANE1, CPLANE2, CPN2, CPNE1, CPNE2,
CPNE3, CPNE7, CPQ, CPS1, CPSF1, CPSF2, CPSF3, CPSF4, CPSF4L, CPSF6, CPSF7, CPT1A, CPT2, CPTP, CPVL, CPXCR1, CRABP2, CRACD, CRACR2B, CRADD, CRAMP1, CRAT, CRBN, CREB1, CREB3,
CREB3L2, CREB3L4, CREBBP, CREBL2, CREBRF, CREBZF, CRELD1, CRELD2, CREM, CRHBP, CRIM1, CRIPAK, CRIPT, CRIPTO, CRISPLD1, CRKL, CRLF1, CRLF3, CRLS1, CRNKL1, CROT, CRTAP, CRTC1, CRTC2, CRY1,
CRYBG3, CRYL1, CRYZ, CRYZL1, CS, CSAD, CSE1L, CSGALNACT2, CSKMT, CSNK1A1, CSNK1D, CSNK1E, CSNK1G1, CSNK1G2, CSNK1G3, CSNK2A1, CSNK2B, CSRNP2, CSRP2, CST3, CSTB, CSTF1, CSTPP1, CTBP1, CTC1,
CTCF, CTDNEP1, CTDP1, CTDSP1, CTDSP2, CTDSPL, CTDSPL2, CTF1, CTH, CTIF, CTNNA1, CTNNAL1, CTNNB1, CTNNBIP1, CTNNBL1, CTNS, CTPS1, CTPS2, CTR9, CTSB, CTSC, CTSL, CTSO, CTTN, CTTNBP2,
CTU2, CTXN3, CUEDC1, CUL2, CUL3, CUL4A, CUL4B, CUL5, CUL7, CUL9, CUTC, CUX1, CUZD1, CWC22, CWC27, CWF19L1, CWF19L2, CX3CL1, CXADR, CXCL16, CXCR4, CXorf38, CXorf58, CXXC1, CXXC4,
CXXC5, CYB561A3, CYB561D1, CYB561D2, CYB5A, CYB5B, CYB5D1, CYB5D2, CYB5R1, CYB5R3, CYB5R5, CYBA, CYBC1, CYC1, CYCS, CYGB, CYLD, CYP11A1, CYP1A1, CYP20A1, CYP27A1, CYP2R1, CYP2U1, CYP2W1, CYP3A43,
CYP46A1, CYP4F3, CYP4F8, CYP4V2, CYP51A1, CYREN, CYSRT1, CYSTM1, CYTH1, CYTH2, CZIB, D2HGDH, DAAM1, DAB1, DAB2, DAD1, DAGLA, DAGLB, DALRD3, DAO, DAPK2, DAPK3, DAXX, DAZAP1, DAZAP2,
DBF4, DBF4B, DBI, DBNDD1, DBNDD2, DBNL, DBP, DCAF1, DCAF10, DCAF11, DCAF13, DCAF16, DCAF17, DCAF4, DCAF5, DCAF6, DCAF7, DCAF8, DCAKD, DCBLD2, DCLRE1A, DCLRE1B, DCLRE1C, DCP1A, DCP1B,
DCP2, DCPH1, DCPS, DCTD, DCTN1, DCTN4, DCTN5, DCTN6, DCTPP1, DCUN1D2, DCUN1D3, DCUN1D4, DCXR, DDA1, DDB1, DDHD1, DDHD2, DDI2, DDIAS, DDIT3, DDIT4, DDOST, DDRGK1, DDX10, DDX17,
DDX18, DDX19A, DDX19B, DDX21, DDX25, DDX27, DDX28, DDX31, DDX39A, DDX39B, DDX3X, DDX42, DDX47, DDX49, DDX5, DDX50, DDX51, DDX54, DDX55, DDX59, DDX6, DEAF1, DEDD, DEDD2, DEFB104A,
DEFB132, DEK, DELE1, DEMA1, DENND1A, DENND1B, DENND2B, DENND3, DENND4A, DENND4C, DENND5A, DENND5B, DENND6A, DENND6B, DENR, DEPDC1, DEPDC1B, DEPDC4, DEPDC5, DEPP1, DERA, DERL2, DERPC, DESI1, DESI2,
DET1, DEXI, DFFB, DGAT1, DGCR2, DGCR6L, DGCR8, DGKA, DGKD, DGKE, DGKQ, DGLUCY, DGUOK, DHCR24, DHCR7, DHDDS, DHDH, DHFR, DHODH, DHPS, DHRS1, DHRS12, DHRS13, DHRS3, DHRS4L2,
DHTKD1, DHX15, DHX29, DHX30, DHX33, DHX34, DHX35, DHX36, DHX38, DHX40, DHX57, DHX8, DHX9, DIABLO, DIAPH1, DIAPH3, DICER1, DIDO1, DIMT1, DIP2A, DIPK1A, DIPK2A, DIS3L, DISC1, DISP2,
DISP3, DIXDC1, DKC1, DLAT, DLC1, DLD, DLEU1, DLG2, DLG3, DLG4, DLGAP4, DLK1, DLST, DLX1, DLX2, DLX3, DLX4, DLX6, DMAC2, DMAC2L, DMAP1, DMC1, DMGDH, DMTF1, DMWD,
DMXL1, DMXL2, DNA2, DNAAF1, DNAAF10, DNAAF11, DNAAF19, DNAAF2, DNAAF5, DNAAF8, DNAAF9, DNAH2, DNAH5, DNAI4, DNAJA1, DNAJA2, DNAJB1, DNAJB11, DNAJB12, DNAJB14, DNAJB2, DNAJB4, DNAJB5, DNAJB6, DNAJB9,
DNAJC1, DNAJC10, DNAJC11, DNAJC13, DNAJC14, DNAJC16, DNAJC17, DNAJC19, DNAJC2, DNAJC21, DNAJC22, DNAJC25, DNAJC25-GNG10, DNAJC27, DNAJC3, DNAJC30, DNAJC4, DNAJC5, DNAJC5B, DNAJC8, DNAL1, DNASE1, DNASE1L1, DNASE2B, DNM1,
DNM1L, DNM2, DNMT1, DNMT3A, DNMT3B, DNPEP, DNTTIP1, DOC2A, DOCK4, DOCK5, DOCK7, DOCK9, DOHH, DOK1, DOLK, DONSON, DOP1A, DOP1B, DORIP1, DOT1L, DPAGT1, DPCD, DPF2, DPH1, DPH3,
DPH5, DPH6, DPH7, DPM1, DPP4, DPP8, DPPA2, DPY19L1, DPY19L2, DPY19L3, DPY19L4, DPY30, DQX1, DR1, DRAM1, DRAM2, DRAP1, DRC10, DRC4, DRC8, DRC9, DRG1, DRG2, DROSHA, DSC2,
DSCC1, DSG2, DSN1, DSP, DST, DSTN, DSTYK, DTD1, DTD2, DTL, DTNB, DTNBP1, DTWD1, DTX3L, DTYMK, DUS1L, DUS2, DUS3L, DUS4L, DUSP1, DUSP10, DUSP11, DUSP12, DUSP13B, DUSP16,
DUSP28, DUSP3, DUSP4, DUSP5, DUSP6, DUSP7, DUSP8, DUT, DVL1, DVL2, DXO, DYDC2, DYM, DYNC1H1, DYNC1LI1, DYNC1LI2, DYNC2H1, DYNC2I1, DYNC2I2, DYNLL1, DYNLL2, DYNLRB1, DYNLT1, DYNLT2B, DYNLT4,
DYRK1A, DYRK2, DYRK3, DYRK4, DZANK1, DZIP3, E2F1, E2F2, E2F3, E2F4, E2F6, E2F7, EAF2, EAPP, EARS2, EBAG9, EBF4, EBP, EBPL, ECD, ECE1, ECE2, ECH1, ECHDC1, ECHDC2,
ECHS1, ECI2, ECSIT, ECT2, EDC4, EDEM1, EDEM2, EDEM3, EDN3, EDRF1, EEA1, EED, EEF1A1, EEF1AKMT1, EEF1AKMT2, EEF1AKMT3, EEF1AKMT4, EEF1AKMT4-ECE2, EEF1B2, EEF1D, EEF1E1, EEF1E1-BLOC1S5, EEF1G, EEF2, EEF2K,
EEF2KMT, EEFSEC, EEIG1, EEPD1, EFCAB11, EFCAB13, EFCAB14, EFCAB7, EFHB, EFHD1, EFL1, EFNA1, EFNA2, EFNA4, EFNB2, EFR3A, EFR3B, EFTUD2, EGF, EGFR, EGLN2, EGLN3, EGR1, EGR2, EHBP1L1,
EHD1, EHF, EHHADH, EHMT1, EID2, EID2B, EIF1, EIF1AD, EIF1B, EIF2A, EIF2AK1, EIF2AK2, EIF2AK3, EIF2B1, EIF2B2, EIF2B4, EIF2B5, EIF2D, EIF2S1, EIF2S2, EIF2S3, EIF3A, EIF3B, EIF3D, EIF3E,
EIF3F, EIF3J, EIF3K, EIF3M, EIF4A1, EIF4A2, EIF4A3, EIF4B, EIF4E2, EIF4EBP2, EIF4EBP3, EIF4ENIF1, EIF4G1, EIF4G2, EIF4G3, EIF4H, EIF5, EIF5A, EIF5A2, EIF5B, EIF6, EIPR1, ELAC1, ELAVL1, ELAVL3,
ELF1, ELF2, ELFN2, ELK1, ELK4, ELL, ELL2, ELL3, ELMOD2, ELMOD3, ELOB, ELOF1, ELOVL1, ELOVL2, ELOVL5, ELOVL7, ELP1, ELP2, ELP3, ELP4, ELP5, ELP6, EMC1, EMC2, EMC4,
EMC6, EMC8, EMC9, EMD, EME1, EME2, EMG1, EMILIN1, EML1, EML3, EML4, EML5, EML6, EMP2, EMP3, EMSY, EMX1, ENAH, ENC1, ENDOG, ENDOV, ENGASE, ENKD1, ENKUR, ENO1,
ENO3, ENOPH1, ENOSF1, ENPP1, ENPP3, ENSA, ENTPD2, ENTPD4, ENTPD5, ENTPD6, ENTPD7, ENTPD8, ENY2, EOGT, EP300, EP400, EP400P1, EPAS1, EPB41, EPB41L2, EPB41L5, EPC1, EPC2, EPCAM, EPG5,
EPHA2, EPHA4, EPHA6, EPHB4, EPHB6, EPHX1, EPHX2, EPM2AIP1, EPN1, EPN2, EPRS1, EPS15L1, EPS8, EPS8L2, ERAL1, ERAP1, ERBB2, ERBB3, ERBIN, ERCC1, ERCC2, ERCC4, ERCC5, ERCC6L2, ERF,
ERG28, ERGIC1, ERGIC2, ERGIC3, ERH, ERI2, ERICH6, ERLEC1, ERMAP, ERMN, ERMP1, ERN1, ERO1A, ERO1B, ERP27, ERP29, ERP44, ERRFI1, ESAM, ESCO1, ESD, ESF1, ESPN, ESR1, ESRP2,
ESRRA, ESYT1, ESYT2, ETF1, ETFA, ETFB, ETFDH, ETHE1, ETNK1, ETNK2, ETV2, ETV4, ETV5, ETV6, EVA1A, EVA1B, EVI5L, EWSR1, EXD1, EXD3, EXO1, EXO5, EXOC1, EXOC2, EXOC3L1,
EXOC3L4, EXOC5, EXOC6, EXOC6B, EXOC8, EXOG, EXOSC1, EXOSC10, EXOSC2, EXOSC3, EXOSC4, EXOSC5, EXOSC6, EXOSC8, EXOSC9, EXT1, EXTL2, EXTL3, EYA1, EYA3, EYA4, EYS, EZH1, EZH2, EZR,
F10, F2, F3, F5, F8, FA2H, FAABTP, FAAP100, FAAP20, FAAP24, FABP1, FADD, FADS1, FADS2, FADS3, FADS6, FAF1, FAF2, FAHD1, FAIM, FAM107B, FAM110B, FAM110C, FAM117A, FAM117B,
FAM120A, FAM131A, FAM133B, FAM135A, FAM13A, FAM149B1, FAM151B, FAM161A, FAM161B, FAM162A, FAM168A, FAM168B, FAM169A, FAM174B, FAM174C, FAM177A1, FAM187A, FAM193A, FAM204A, FAM20B, FAM216A, FAM219B, FAM220A, FAM222A, FAM222B,
FAM227A, FAM227B, FAM228B, FAM32A, FAM3A, FAM3C, FAM43B, FAM47E, FAM53A, FAM53C, FAM76A, FAM76B, FAM81A, FAM86B1, FAM89B, FAM8A1, FAN1, FANCA, FANCC, FANCD2, FANCG, FANCI, FANCL, FANCM, FARP1,
FARP2, FARS2, FARSB, FASN, FASTK, FASTKD2, FASTKD3, FASTKD4, FASTKD5, FAT1, FAT4, FAU, FAXC, FAXDC2, FBF1, FBH1, FBL, FBLN1, FBN3, FBRS, FBRSL1, FBXL12, FBXL13, FBXL14, FBXL17,
FBXL18, FBXL19, FBXL20, FBXL3, FBXL5, FBXL8, FBXL9P, FBXO11, FBXO15, FBXO17, FBXO2, FBXO22, FBXO24, FBXO28, FBXO3, FBXO30, FBXO31, FBXO33, FBXO36, FBXO38, FBXO4, FBXO41, FBXO42, FBXO43, FBXO44,
FBXO45, FBXO46, FBXO48, FBXO5, FBXO6, FBXO7, FBXO8, FBXW11, FBXW2, FBXW5, FBXW7, FBXW8, FBXW9, FCGRT, FCHO2, FCHSD2, FCSK, FDFT1, FDPS, FDX1, FDXACB1, FDXR, FEM1A, FEM1B, FEM1C,
FEN1, FERMT1, FERMT2, FERMT3, FERRY3, FES, FEZF1, FGA, FGD4, FGD6, FGFBP3, FGFR1, FGFR1OP2, FGFR2, FGFR3, FGFR4, FGGY, FGL1, FH, FHIP1B, FHIP2A, FIBP, FIGN, FIGNL2, FIP1L1,
FIRRM, FIS1, FITM2, FIZ1, FKBP10, FKBP14, FKBP15, FKBP1A, FKBP1B, FKBP2, FKBP3, FKBP4, FKBP5, FKBP7, FKBP9, FKBPL, FKSG59, FLAD1, FLCN, FLII, FLNB, FLOT1, FLOT2, FLT3LG, FLVCR1,
FLVCR2, FLYWCH2, FMC1, FMN1, FMNL2, FMO5, FMR1, FN1, FN3K, FN3KRP, FNBP1, FNBP1L, FNBP4, FNDC3A, FNDC3B, FNDC4, FNDC5, FNDC8, FNIP1, FNIP2, FNTB, FOCAD, FOLH1, FOLR3, FOS,
FOSB, FOSL1, FOSL2, FOXA1, FOXA2, FOXA3, FOXB1, FOXC1, FOXH1, FOXJ1, FOXJ2, FOXJ3, FOXK2, FOXM1, FOXN2, FOXN3, FOXO1, FOXO3, FOXO6, FOXP1, FOXP4, FOXQ1, FOXRED1, FOXRED2, FPGS,
FRA10AC1, FRAS1, FRAT1, FRAT2, FRG1, FRMD3, FRMD4B, FRMD6, FRMD8, FRS2, FRS3, FRYL, FSAF1, FSCN1, FSD1L, FST, FTCDNL1, FTH1, FTL, FTO, FUBP1, FUOM, FUS, FUZ, FXN,
FXR2, FXYD2, FXYD5, FYCO1, FYRD1, FYTTD1, FZD3, FZD4, FZD5, FZD7, FZD8, FZD9, FZR1, G2E3, G3BP1, G3BP2, G6PC3, G6PD, GAA, GAB1, GAB2, GABARAP, GABARAPL1, GABARAPL2, GABPA,
GABPB1, GABPB2, GABRB3, GABRE, GABRG3, GAD1, GADD45A, GADD45B, GADD45G, GADD45GIP1, GADL1, GAK, GAL3ST2, GALE, GALK1, GALK2, GALM, GALNT10, GALNT11, GALNT12, GALNT18, GALNT4, GALR2, GALT, GAMT,
GAN, GANAB, GANC, GAPDH, GAPVD1, GAR1, GAREM1, GARNL3, GARS1, GART, GAS2, GAS2L1, GATA4, GATAD1, GATAD2A, GATAD2B, GATB, GATC, GATD1, GATM, GBA1, GBA2, GBF1, GCAT, GCC2,
GCFC2, GCH1, GCHFR, GCKR, GCLM, GCN1, GCNT2, GCNT3, GCSH, GDE1, GDF15, GDF5, GDF7, GDF9, GDPD1, GDPD5, GDPGP1, GEMIN2, GEMIN5, GEMIN6, GEMIN7, GEN1, GET1, GET4, GFAP,
GFER, GFI1B, GFM1, GFM2, GFOD2, GFPT1, GGA1, GGA2, GGA3, GGACT, GGCT, GGCX, GGH, GGPS1, GGT7, GHDC, GHRHR, GID4, GID8, GIGYF2, GIN1, GINM1, GINS1, GINS2, GIPC1,
GIPC2, GIT1, GIT2, GK5, GLA, GLB1, GLB1L, GLB1L2, GLCCI1, GLCE, GLE1, GLG1, GLI1, GLI3, GLI4, GLIS3, GLMN, GLMP, GLOD4, GLRX, GLRX3, GLS, GLT8D1, GLT8D2, GLTP,
GLTPD2, GLUD1, GLUL, GLYATL2, GLYCTK, GLYR1, GMCL1, GMDS, GMEB1, GMEB2, GMFB, GMFG, GMIP, GMNC, GMNN, GMPPA, GMPPB, GMPR2, GMPS, GNA11, GNA12, GNA13, GNAI1, GNAI3, GNAL,
GNAQ, GNAS, GNAT1, GNAT2, GNB1, GNB1L, GNB2, GNB5, GNE, GNG3, GNG5, GNG7, GNL2, GNMT, GNPAT, GNPNAT1, GNPTAB, GNPTG, GNS, GOLGA1, GOLGA2, GOLGA3, GOLGA4, GOLGA5, GOLGB1,
GOLIM4, GOLM2, GOLPH3, GOLT1A, GOLT1B, GON4L, GOPC, GORAB, GORASP2, GOSR1, GOSR2, GOT1, GOT2, GPAA1, GPALPP1, GPANK1, GPAT4, GPATCH1, GPATCH11, GPATCH2L, GPATCH3, GPATCH8, GPBP1, GPBP1L1, GPC1,
GPCPD1, GPHN, GPHRB, GPLD1, GPN1, GPN2, GPR108, GPR135, GPR137, GPR137B, GPR137C, GPR146, GPR157, GPR160, GPR171, GPR19, GPR21, GPR3, GPR35, GPR37, GPRIN1, GPS2, GPSM2, GPT, GPT2
